Gene list: HP_ANHYDRAMNIOS
Species: Homo sapiens
Database: MSigDB 2026.2.Hs, Human Phenotype Ontology
Description: Anhydramnios. A complete or near-complete lack of amniotic fluid surrounding a fetus. This finding can be observed sonographically in the third trimesters if the deepest pocket of amniotic fluid is less than or equal to 2 cm. [PMID:34230606]
Exact source: HP:0025700

Members (7):
TCTN2 ITGA8 GFRA1 UBAP2L FGF20 ROBO1 EXOC3L2
